positive regulation of neutrophil mediated cytotoxicity
Mus musculus, Gene Ontology annotations

Any process that increases the frequency, rate or extent of the directed killing of a target cell by a neutrophil.

Identifier: GO:0070960
Synonyms: positive regulation of neutrophil mediated cell killing; up regulation of neutrophil mediated cytotoxicity; up-regulation of neutrophil mediated cytotoxicity; upregulation of neutrophil mediated cytotoxicity
Parent terms: is a positive regulation of leukocyte mediated cytotoxicity; is a positive regulation of myeloid leukocyte mediated immunity; is a regulation of neutrophil mediated cytotoxicity
Regulates: positively regulates neutrophil mediated cytotoxicity
Child terms with annotated genes: positive regulation of neutrophil mediated killing of symbiont cell (3)
Aspect: biological process
Evidence codes: ISO sequence orthology

Genes annotated directly (1):
- Sell (selectin, lymphocyte): involved in, ISO

Further genes annotated to more specific terms (3):
Arg1, F2rl1, Pomc
